# CAKI-2

Organism: Homo sapiens
Source: Harmonizome dataset Klijn et al., Nat. Biotechnol., 2015 Cell Line Gene Expression Profiles
Set type: cell line
Association: gene-cell line associations by differential expression of gene across cell lines
Measurement: gene expression by RNA-seq

High expression (770):
HCFC1R1, FLYWCH1, ADGRG2, STAU2, UNKL, CDKL1, SRGAP1, EEIG1, METTL27, TP53I3, MGAT4B, ANKS3, PAWR, THOC6, TALDO1, SVIL, RNF215, SIPA1L3, TERF1, LOC100130705, B9D2, PFKP, PITRM1-AS1, PARD3, KANSL3,
PITRM1, CREB5, KCP, CA12, PAQR5, RFFL, PANX2, ACBD5, GGT1, HIPK2, CELSR1, MDGA1, FOXC1, MSRB1, GLS, UXS1, PALLD, LIMS1, GTF3C5, TDP2, DNM2, ZNF205, CDR2, RAD51L3-RFFL, ITGAX,
ADGRF3, ZNF746, RDH10, UGDH, SNORD18C, CBX6, LRP4, DNMT3B, INO80E, LOC145694, AXIN1, KIAA0319, LTBP4, COG7, SLC7A11-AS1, LOC389831, LRP4-AS1, IFT27, SPSB2, LOC100507002, TBXAS1, TEF, MRPS6, CFLAR, ZC3H7B,
KIFAP3, SLC7A11, SNX29, ZNF500, LAT, MRI1, BNIP3, SPC24, LOC100133286, ANKS6, PDXK, MTFP1, JAKMIP3, LOC652276, PFKL, RABL2B, PGAM1, BCL7C, IQCJ-SCHIP1, CCDC59, CNNM4, GLIS2, RAP1B, SCHIP1, SPNS1,
NPEPL1, AKT1S1, ANKRD52, CCHCR1, NPRL3, SLCO4A1, GULP1, LLPH, HOXA3, ALG12, SRC, TM4SF19-DYNLT2B, SCAF1, SETD1A, UBASH3B, FN3KRP, TRUB1, MCU, CCNYL1, DISP1, TM4SF19, METTL25, LIMCH1, FBXO17, PTPN3,
MOB3C, THSD1, PPM1N, HSPA12A, MIR1915HG, NEIL3, TRIOBP, AKR1C3, CBR1, COL18A1, ZNF205-AS1, ENTPD7, XRCC1, SPAG4, TBC1D19, SLC6A6, MRPL28, SLC35E3, CMBL, TRNP1, GFER, POU5F1, TARBP2, PAX8, SLC12A8,
LEMD2, PFKFB3, BCO2, COXFA4L2, WDR24, LMAN2L, SLCO4A1-AS1, HPD, ATP5PO, LYPD1, CDIPT, SETD4, ZSCAN31, FAM234A, RAPGEF3, CFLAR-AS1, NRM, FBXL19, FAABTP, TAPBP, PMM2, TCTN2, POFUT4, BORCS8, RBM20,
OSGIN1, ASCC1, RNF121, GPR39, RTL6, MAPRE3, TGIF1, IMPA2, RPL26L1, KLF11, PAQR3, BFSP1, MAPKAPK3, FBXL9P, PROSER3, ATP9A, FHIP2A, OBSCN, GSR, APP, LMF2, GCLM, TMEM169, MICU1, BICD1,
SLC2A4RG, FZD7, NUP62, MYADM, ATP6V0C, GCGR, SLC48A1, TMBIM4, DHRS3, PIGQ, TSR3, MAFG, MEGF8, ANKRD44, BCKDK, MIR1229, ACMSD, EFNA5, HACE1, PRR12, REX1BD, SPDL1, BTBD10, FAH, LDHC,
DYNC2LI1, NAPEPLD, AKAP7, ZFP36L1, SMURF1, PLEKHH2, ABCC2, SULT1A1, SQSTM1, AKR1B1, JCAD, DNAPTP3, TXN, ITGAM, AMMECR1, SFI1, CCND3, RNF185, SLC35F6, ALDOA, DNAH5, TP53BP2, EIF4ENIF1, RMND1, CCDC40,
WDFY3, FAHD1, JAG1, RACGAP1, B4GALNT1, CLTRN, PACSIN2, TCN2, STX4, TNFSF9, PTGES3, NAA60, CD68, PRDX1, KTN1, PPP1R37, RNF207, CNOT11, PPP1R12A, EPS15L1, RAB10, LOC100268168, STX16-NPEPL1, DHFR, ZNF160,
ADAP2, VSIG10L, NUDT9, COQ8B, LPIN3, SRXN1, DENND6B, CSGALNACT1, PISD, DPYSL3, DDA1, GALNT12, COL7A1, FBXL16, SLC35F5, CHAF1B, NDRG4, BMP2K, EWSR1, NOL12, EPN1, NUMBL, PDZK1, NOL3, FTH1,
SNORD23, EBF4, SSH2, CPPED1, ABCB6, EML4, CRTC1, MAPK12, COPZ1, ARRDC2, SLC1A1, CASTOR1, SIRT6, TMOD1, CCDC97, CCDC157, GASK1B, PGK1, JOSD1, SLC7A5P2, SMG1P1, NRIP1, RTCB, MAP1S, WWTR1,
DGCR8, RASSF2, LDLRAD2, PLEKHG3, RBBP5, NDUFB3, RCCD1, DMTN, MEGF9, SMARCC2, CYB5R3, METTL26, SPOCK1, MPC2, SH3BP2, HDAC10, METRN, DZANK1, HSD3B7, MIR762, HSPG2, ATP6V0E1, HNRNPUL1, PTPRS, ANAPC16,
KAZN, UBXN6, SLC41A2, GPI, RBMS1, SPATA17, PKM, ABCC3, BEND7, PDSS2, TPK1, CLPTM1, PRKAB1, HAPSTR1, SMG1P3, TMEM14A, MIR4775, MEIOB, WDR54, DRAM1, SLC16A3, PES1, PRPF31, NR1H2, PRR5,
MTSS1, AMDHD2, DRC1, RBCK1, MLST8, CAMKK1, ECI1, SLC26A1, FAM174B, RPL13P5, CCDC124, KIFC1, ADO, PLXNB2, SELENOO, SARS2, CAP2, TMPO-AS1, RTN4, RAB36, TRIM16L, NABP2, RBM42, G6PD, MAN2B1,
EGLN2, AMIGO2, ECH1, MCM5, PIGP, CFAP20DC, LOC100507419, ZBTB41, NXPE3, STAT1, ZNF747, PDCL3, TNIK, TNFRSF12A, SKIL, UBE2I, CHCHD5, JPT2, CIMAP2, HSD17B14, TMEM214, PTPRJ, MIF-AS1, SPATA20, IFT80,
NFKBID, MATN2, ZDHHC1, MED25, ZNF688, TBC1D14, GCNT2, FBXO27, PKMYT1, ZNF395, ICOSLG, COA3, WDR90, KICS2, SYTL3, LOC100289097, UTRN, PKD2, GOLM2, KDELR1, PERP, MIF, METTL1, UNC50, UBXN8,
DDX41, SMARCA5-AS1, TBC1D8, PPP4R1L, KIAA0930, MIDEAS, PHC3, SLC5A3, P3H4, NQO1, MPP3, MEA1, MGRN1, CD276, ADCY5, CLDN1, SELENOI, RAB4B-EGLN2, TBC1D17, RHBDF2, BEND3P3, SLC9B1, PORCN, HMGA1P8, BAIAP3,
YWHAH-AS1, VCAN, PKN1, DSTYK, DNM1, EGF, KLHL13, METTL21A, SKIDA1, TRIM27, CIB1, KDELR3, NTHL1, CREBBP, PPFIA4, IL15, LOC286190, ITM2B, NME3, SNRNP70, LIG1, EGLN3, SHANK3, CD2AP, BABAM1,
PBLD, TMEM234, TMCC1, LEPR, CRLS1, SLC61A1, TNRC6B, ARSA, TSPAN12, MCAT, NACC1, ZNF628, G6PC3, AKAP8, TELO2, CASP8, SNHG33, RHPN2, IGFBP7, ERVK13-1, DSTNP2, NEMP1, GLA, SLC26A10P, SMAD6,
MGST3, DNAAF4-CCPG1, NPHP1, FHAD1, CD22, IFT38, ZSCAN12, FTSJ1, MTCL1, SH3PXD2B, WDR62, CDK2AP2, UBALD1, PLCD4, NMRAL1, ZDHHC18, CENPO, PRICKLE1, DHX58, ACOT13, MAP2, SIRPA, RIT1, SAMD4B, DYRK2,
TXNRD1, SEMA4B, DPCD, THAP8, ARPIN, PDLIM7, JMJD8, TNNT1, SHKBP1, RRN3P3, ZNRF1, CCPG1, FABP6, ADGRE5, PAPLN, LRP8, DOP1B, FAS, LGR4, RGS11, PPP5C, ECE1, TNFRSF13C, KXD1, IPO13,
SH3GL1, MIR636, GMNN, ALS2, TIMELESS, PAK4, EIF4E2, TMEM205, FBRS, ANXA7, ETFB, PSENEN, ABHD15, ZNF764, MPG, CHAF1A, ACCS, MYO10, UBE2H, CEMP1, PPIF, GTSE1, ACTMAP, CPD, EGR2,
LOC100129931, SRCAP, CD2BP2, CDC6, HFE, HDGFL2, OSBPL10, PRKCI, ITGAV, PLOD2, ZSWIM4, FHL2, ZNF668, PIAS4, APOL1, CHTF18, ASPH, PER1, CYP2S1, PABPC1L, SEC61G, GCC2, LOC100507547, ITGB1, SLC5A4,
USP5, LMNTD2, ZNF428, EPS8, PPP4C, FLJ45513, PLAAT3, PRR13, BAG2, CIART, RAD23A, ATXN10, FAM227A, EPHX1, PGD, C2orf81, AGAP11, AK4, TPT1-AS1, ZNRF2P1, ZNF689, TAOK2, BRD4, RNF4, RBPMS,
RASAL1, NOSIP, FANK1, HELB, SNORD86, GCLC, FBRSL1, KIRREL1, LEMD3, FOSL2, LINC01588, HKDC1, PGRMC1, IQCK, TKT, RIMKLA, ZSWIM9, ESPL1, FAAP24, C1QL4, GJD3, MAFG-AS1, CLSTN1, SGK2, BCKDHA,
RNF40, FCHO1, TMEM250, CASC2, EID3, SPEN, AGFG2, ARHGAP35, HGD, CRAMP1, PTPRK, RIPK4, BMERB1, YIF1B, TMEM9, TMEM184B, CABYR, IRX5, MET, SUPT5H, MAP3K14, LDHA, SEMA3F, BLVRB, LOC730183,
HSF4, CA5B, PPP1R16A, MICOS13, EIF5A2, PRR14, FBXO30, E4F1, P2RX4, CPM, TMEM91, ACVR1B, TBL3, CTSD, FGFRL1, CAPN15, PROSER2, ANKLE2, BORCS8-MEF2B, RNASEH1-DT, CDS1, LGALS1, KIF17, PHYH, DPP9,
LRP6, HOXA5, TRABD, GLYR1, SMG9, ADAMTS13, ABCC4, WRN, ELOB, NSFL1C, PARD6B, PGRMC2, MTMR2, RAB40B, CYTH2, TUBGCP6, WDR4, SLC2A13, ABCA17P, ARFGAP1, ACP5, LRRC23, CFAP206, TARS3, GLB1L,
NFKBIZ, IRF5, AIFM2, WIPF2, RAB1A, SULT1A2, ASTN2, HAPLN3, MITF, ZNF850, HAUS8, SYNM, TPD52L1, LRRC37A3, FBXW4, TUBGCP2, GOLIM4, WEE1, CTSC, NUBP2

Low expression (802):
JAK1 YLPM1 ATG4A THYN1 SERPINE3 NDUFA10 NICOL1 ACAD8 C12orf76 PROX2 UBE2F LRIF1 PPP3CB EXOC1 ZFYVE1 C2CD2L ATG4D RPGRIP1 USF3 ANKRD13A SYNJ1 POLR3B N4BP1 VPS26B ATG3
ZNF34 C1orf50 HDHD2 MIR4271 NAA35 VASH1 TEX2 HCFC2 STAR ADAMTSL5 CTSK CCNI2 MAST4 TBC1D23 SIRAL1 DENND4A EFL1 WDR7 PNPLA8 SNORD15A RPUSD4 MPC1 MTERF4 TRAPPC6B MRPL54
ETFDH ACSBG2 LOC148413 CPEB3 UQCRC2 CAMTA2 RAP1GDS1 ZNF22-AS1 TRAF6 GPR62 PPP2R3C SRP72 SLC9B2 PUS3 CPSF2 H2BC20P SDCCAG8 PPP6R3 H2BC18 LOC100130856 ZHX1 ASTE1 MADD GAL3ST3 PBRM1
ATP5F1D SNED1 SCAI UVRAG EPG5 POGLUT1 RABGAP1L GFOD1 LOC100507577 ATG12 DCTN4 USP30 CAND2 RAP1A FAM185A UCHL3 BRAP CCDC181 VPS50 LRFN4 QTMAN COL9A2 RMP64 SLC29A2 AKTIP
ZSCAN21 REC8 PRADC1 LRRC39 SIAH1 SCARNA13 GPCPD1 OSBP ATP6V1A SKIC8 MIR922 WDFY2 POMZP3 SLC19A2 H2BC21 TECPR1 PIGH PROZ CFAP44 INTS4 PPP1CC CDC34 ZNF22 CAMK2A RAB14
PRDX2 RCBTB1 NUDT2 MCCC1 ZNF426 DDB1 TOMM20L KDM4A-AS1 NIPSNAP2 ACOX3 AHCYL2 C19orf25 LOC100128361 CSF1R HCLS1 YTHDC2 RUMY4 LOC100505549 CENPP ZNF649 GPD1L PCMTD1 EIF4EBP3 KDM7A KRI1
HEATR3 TMOD4 FOXO4 RPSAP9 DCAF8 MRPS25 TMED3 MRPL42 ITPKB RAB41 CPNE5 KIAA1328 SCFD1 GPAT2 ENKD1 TTLL5 VPS11 ZNF317 VPS45 P2RY11 UBA6-DT EIF2A LOC643387 TMEM229B PABIR1
INTS15 HIC1 MIR4743 STAT5A TENT2 ACSBG1 PRO0611 RABGAP1 BACE1-AS PRG4 SLC35A5 FOXRED1 SUSD2 UBE2D4 CNKSR1 PIK3R3 WASHC5 NEU3 DICER1 ATG13 PDE4DIP ZGLP1 DCPS ZNF695 IL17D
ZNF57 COPG2 CTRL ATOSA SNORD95 CAMLG RBM4 OPA1 ALKBH1 ACACA MYO7A POC1B COQ8A GPHRA CCDC69 SUCLG1 ATG4C PMCH CEP78 TESK2 CIPC CEPT1 MED31 PSTK ZNF644
NARS2 BAG5 NR4A3 UHRF2 CRBN ZNF77 RUMY1 CHD1 SLC39A3 LYRM7 TMEM179B SNX18 ZFAT-AS1 SLC31A2 DAAM1 LIMS2 CARMIL2 PCBP4 RCAN1 KDM5B TOMM70 ADPRM NFRKB P2RX5 FREY1
MYCBP2 BNIPL OSTF1 TXNDC16 DGAT2 UMPS EIF4A2 CTC1 UBE2B ETV7 TRMT13 IPO8 SECTM1 TMEM135 ATPAF2 MCOLN1 FERMT3 CFAP157 TRIT1 PCNX1 ZNF812P AP3M2 TYW1B RAB37 AK3
TMC3 UBE2F-SCLY H2BC17 ZNF561 RAD17 TRMT5 C1GALT1 FLRT1 ATP2C1 DDN CFAP126 TIMM9 CTSF UBR1 RBM18 PIK3C3 LYSMD4 FAM87B ZZEF1 KMT5B RUSC1-AS1 EAF1 RIOX2 INAFM2 LRRC75A
DCXR NDUFS3 PGBD3 ACTR2 CKMT2-AS1 KCNQ1OT1 LOXL3 ELAPOR2 ARG2 LSS PTPN2 CHD8 HEATR5B WDR89 PPIP5K2 CSNK1G3 PSME4 ALG1L2 SBDSP1 RTTN KRTCAP3 TMX2 DBIL5P ACE DNAJC15
RFESD UQCRBP1 NFATC4 USP2-AS1 PIAS1 FAU ILKAP CCNH EXTL2 NBAS CCDC73 LOC286437 STARD5 FAM53C RIOK2 H2AC7 TLE5 RSPO1 C9orf40 CHD7 FNDC5 NR1I3 SLC4A9 FYTTD1 NDUFS7
FERRY3 ATP5F1A RAVER2 GCOM1 UBE2N CBLB COG6 FNTA EDEM3 SLC66A2 TMEM232 COMMD10 LINC01963 NUDT4 NUDT4B EI24 NCAPD3 CHURC1 RAB30 PEAK1 CAPS CHEK1 NPPA PDP2 MAX
ZNF613 INTS6 CPSF4L ANKRD13D MXD1 SIRT4 UBP1 SPTBN2 EIF4EBP2 S1PR2 CFAP418 C3orf62 SERINC4 ANKRD49 RPL32 URGCP SATL1 NDUFA11 SLC25A33 MPHOSPH8 GTPBP6 DRC3 FIBP MTURN NATD1
LINC00294 RP9 ANKMY1 BAG4 RAB3A CLP1 PRDM10 GNL2 FAHD2CP KIF7 ADK THAP9-AS1 SUSD6 KDM6B SPAG5-AS1 DUSP28 FGD5 SCARF1 ZNF557 ACOX1 FBXO41 GPR137C TGIF2 KCTD21 PP2D1
KLHL3 TMEM59 UAP1 EVI5L NDUFA12 RPS15 ATG2B KPNA5 RABEP1 ZRANB3 OXA1L BCAS2 AP4B1-AS1 DIMT1 H3C4 PPP1R7 LOC100128908 FYN FAM241A ERP44 SIDT1 IGIP C3orf38 PTPRCAP CDKN2D
SLC43A1 ZHX1-C8orf76 ELOA-AS1 GOLPH3 ACER3 RAB6A RUBCN CYBRD1 CTIF CA14 TAPT1-AS1 BMP8A POLR2B SH3YL1 KDM7A-DT LOC100287042 INCA1 LOC728715 COQ6 POLR2J4 STX12 RABGGTA SH3BP1 IL17RB MVK
SCAPER MARCKSL1 ACVR1C CD14 MYBPC3 TIGD1 LARS1 CERT1 AP4B1 DCBLD1 TAF9 EPHA10 ETFRF1 MKLN1 SLC25A19 CYP27B1 CLCN5 COA4 POLB ZSWIM3 DYM PARPBP NAA50 LOC401052 RASL11B
PKD1L3 FARSB FLJ37201 NSUN4 RIC8B KAT2B SLC35A3 ITIH4 KDM4A JAK2 VAMP7 GLRX5 UQCC6 ARV1 PSTPIP2 ADAT3 ATP5PB ZFAT ATP2B1 PSPN MED19 FAF1 AP4S1 DGKA TMEM126A
KYAT3 ARID1B ZNG1A TGM1 RWDD1 ATP6V1D NFX1 CASP4 PEMT SEC22A ATP6V1H PABPC3 KCTD21-AS1 POTEKP MTREX IGHMBP2 TRMT10C ZBTB33 SLC68A1 ELAVL1 RPL15 SNORA8 UBXN1 ARL9 SPG21
ELP2 NHERF1 GRHPR RPS3 MGC16275 LMBR1L HACL1 GLT8D2 SNORD51 ELL2 KIF27 CIRBP-AS1 VHL LMBRD2 IPPK TAGLN TERF2IP RNASEH2C DTX2 SYVN1 TTC13 LOC148709 ANGEL1 ZCCHC10 WDR70
TAF5 SDHAF2 CMSS1 ADAP1 ATP6V1B2 CKAP5 STT3A CYP51A1 SNORD31 MDH2 SHISAL2B CCDC15 MED13L COL5A3 SNORD14B C18ORF21 TIRAP COPS8 ABCD3 GYG1 MLANA ZNF555 GSTP1 WDR5B POGLUT3
PGBD1 ACAP2 BDH1 SCYL2 LOC100652768 PTCD2 MTCH2 DBT BFSP2 ADCY4 MLLT1 STX8 AGTPBP1 DAGLB PCBD2 MTMR7 PPP2R5C TRIM46 SLC25A20 LRRC70 TRAPPC8 SRPRA GFM2 TTC17 ROCK1
DDX20 ACTR8 VAMP5 INTS5 KBTBD8 SFMBT1 SLC25A25 PRRT3 JAM3 SETD3 B3GALT4 PPP6C PSPC1 PDE5A ETF1 BGLAP VPS8 GCH1 CLPB NXF1 LOC100506321 ZNF674-AS1 UQCR11 R3HDM1 DNAH2
FABP3 CSRNP1 CLPP KLHL35 HARBI1 GUF1 SLC15A2 RBL2 SNX19 PDHX SLC2A4 SPIDR SCAMP4 LOC100506548 KIAA0586 ZNF853 ACAD10 ZMYM5 SDHA OXR1 STX6 INKA1 RPAIN FRAT1 MIR497HG
NANS HSPBAP1 NAA25 GALNT1 H2AC13 MED8 METAP2 TMEM151A GRK2 SLC25A38 SNRPD1 RABGGTB H2BC15 ZBTB26 POC5 APOOL DDX50 MTERF2 ARL14EP CEP83-DT YIF1A SPON2 TGFB3 ZXDC CWF19L2
SHQ1 ZNF589 SMG1P7 RCOR1 CAPRIN1 ZNF697 SATB1 RPL24 MTMR1 EFCAB10 TMEM183BP USP2 INPP5K CPEB4 WDR3 SP4 CSK NUP133 SIPA1L1 RPL27A PPP2R5B TTLL11 MBLAC2 TDP1 RSF1
PSMA3-AS1 PPM1K CPED1 ZPR1 C15orf61 MECR SNORA18 PGM2L1 ZNF559 NOX1 ESRRA ATP6AP1 DDX24 RPL26 FASN NDUFV1 DPH6 VRK1 ERCC8 NEDD1 ANGPT2 DNAJC3-DT GRHL3 SPRING1 SMC5
ZW10 IER5 RAB6B ZNF407 GAPVD1 LOC728323 GSN STAG3L4 NANP MIR630 FAM117A ZNF713 GTF2IRD1P1 VIPAS39 EMSY ARL5A UBQLN1 FAR2 TMEM209 ARRDC3-AS1 COG3 ZNF624 DCUN1D2 NECAP1 MARK3
FLJ32255 PPA2 MIR1909 CEP83 PIAS2 STARD7-AS1 CYP2R1 TOMM40L LIG4 THAP12 SLC25A5 RPL23A PCSK7 PPWD1 DDX10 UQCRHL ANAPC7 TAF5L GPBP1 DGKZ C21orf91-OT1 GTPBP8 LOC100507033 GOPC ATRIP
RAB3GAP1 FHL3
